Organism: Homo sapiens
Source: miEAA, miRTarBase mature

microRNAs (45):
hsa-miR-101-3p, hsa-miR-1277-5p, hsa-miR-1299, hsa-miR-1304-3p, hsa-miR-1307-3p, hsa-miR-138-1-3p, hsa-miR-139-5p, hsa-miR-144-3p, hsa-miR-190a-3p, hsa-miR-2276-5p, hsa-miR-26b-5p, hsa-miR-3183, hsa-miR-3191-5p, hsa-miR-326, hsa-miR-330-5p, hsa-miR-3682-5p, hsa-miR-4282, hsa-miR-4284, hsa-miR-4469, hsa-miR-4485-5p, hsa-miR-4638-5p, hsa-miR-4723-3p, hsa-miR-4772-3p, hsa-miR-5011-5p, hsa-miR-518c-5p,
hsa-miR-545-3p, hsa-miR-545-5p, hsa-miR-548at-5p, hsa-miR-548az-5p, hsa-miR-548n, hsa-miR-548t-5p, hsa-miR-548v, hsa-miR-6128, hsa-miR-642a-5p, hsa-miR-6741-3p, hsa-miR-6764-3p, hsa-miR-6769b-3p, hsa-miR-6778-3p, hsa-miR-6817-3p, hsa-miR-6824-3p, hsa-miR-6890-3p, hsa-miR-6892-3p, hsa-miR-7106-3p, hsa-miR-7113-3p, hsa-miR-875-3p

microRNA set: PEX5L
